Set: Glomerulonephritis, Membranous
Species: Homo sapiens
Database: Harmonizome dataset CTD Gene-Disease Associations
Link: http://ctdbase.org/detail.go?type=disease&acc=MESH:D015433
Set type: disease
Association: gene-disease associations by manual literature curation
Measurement: association by literature curation

Genes (116):
- HLA-DRB1 (major histocompatibility complex, class II, DR beta 1)
- APOA1 (apolipoprotein A1)
- ALB (albumin)
- GAA (alpha glucosidase)
- HLA-DQA1 (major histocompatibility complex, class II, DQ alpha 1)
- IL4 (interleukin 4)
- TNF (tumor necrosis factor)
- IL6 (interleukin 6)
- NOS2 (nitric oxide synthase 2)
- FAS (Fas cell surface death receptor)
- IL10 (interleukin 10)
- MPO (myeloperoxidase)
- PTGS2 (prostaglandin-endoperoxide synthase 2)
- IL1B (interleukin 1 beta)
- ABCB1 (ATP binding cassette subfamily B member 1)
- IFNG (interferon gamma)
- CASP3 (caspase 3)
- BAX (BCL2 associated X, apoptosis regulator)
- BCL2 (BCL2 apoptosis regulator)
- SLC22A1 (solute carrier family 22 member 1)
- PPARG (peroxisome proliferator activated receptor gamma)
- FOS (Fos proto-oncogene, AP-1 transcription factor subunit)
- TGFB1 (transforming growth factor beta 1)
- GCLM (glutamate-cysteine ligase modifier subunit)
- TP53 (tumor protein p53)
- IL1A (interleukin 1 alpha)
- NFE2L2 (NFE2 like bZIP transcription factor 2)
- IGF1 (insulin like growth factor 1)
- DDIT3 (DNA damage inducible transcript 3)
- CDKN1A (cyclin dependent kinase inhibitor 1A)
- CASP8 (caspase 8)
- SLC22A6 (solute carrier family 22 member 6)
- CCL2 (C-C motif chemokine ligand 2)
- CXCL8 (C-X-C motif chemokine ligand 8)
- IL5 (interleukin 5)
- RELA (RELA proto-oncogene, NF-kB subunit)
- CDKN1B (cyclin dependent kinase inhibitor 1B)
- VEGFA (vascular endothelial growth factor A)
- NGFR (nerve growth factor receptor)
- HMOX1 (heme oxygenase 1)
- AKT1 (AKT serine/threonine kinase 1)
- LCN2 (lipocalin 2)
- TXNRD1 (thioredoxin reductase 1)
- EDN1 (endothelin 1)
- CASP9 (caspase 9)
- UGT2B7 (UDP glucuronosyltransferase family 2 member B7)
- CYP2C9 (cytochrome P450 family 2 subfamily C member 9)
- SLC22A2 (solute carrier family 22 member 2)
- TIMP1 (TIMP metallopeptidase inhibitor 1)
- NFKB1 (nuclear factor kappa B subunit 1)
- PARP1 (poly(ADP-ribose) polymerase 1)
- MYC (MYC proto-oncogene, bHLH transcription factor)
- HSPA5 (heat shock protein family A (Hsp70) member 5)
- VCAM1 (vascular cell adhesion molecule 1)
- CAT (catalase)
- ABCC2 (ATP binding cassette subfamily C member 2)
- ICAM1 (intercellular adhesion molecule 1)
- EGR1 (early growth response 1)
- STAT3 (signal transducer and activator of transcription 3)
- PTGS1 (prostaglandin-endoperoxide synthase 1)
- EIF4EBP1 (eukaryotic translation initiation factor 4E binding protein 1)
- NQO1 (NAD(P)H quinone dehydrogenase 1)
- CSF2 (colony stimulating factor 2)
- PPARA (peroxisome proliferator activated receptor alpha)
- NFKBIA (NFKB inhibitor alpha)
- C3 (complement C3)
- BDNF (brain derived neurotrophic factor)
- SLC12A3 (solute carrier family 12 member 3)
- SLC22A9 (solute carrier family 22 member 9)
- JUN (Jun proto-oncogene, AP-1 transcription factor subunit)
- SPP1 (secreted phosphoprotein 1)
- BIRC5 (baculoviral IAP repeat containing 5)
- ETFB (electron transfer flavoprotein subunit beta)
- UGT2B17 (UDP glucuronosyltransferase family 2 member B17)
- NR3C1 (nuclear receptor subfamily 3 group C member 1)
- BCL2L1 (BCL2 like 1)
- HSPA8 (heat shock protein family A (Hsp70) member 8)
- PIGA (phosphatidylinositol glycan anchor biosynthesis class A)
- NPPA (natriuretic peptide A)
- CLU (clusterin)
- KIFC1 (kinesin family member C1)
- S100A9 (S100 calcium binding protein A9)
- GSTM1 (glutathione S-transferase mu 1)
- APP (amyloid beta precursor protein)
- GCLC (glutamate-cysteine ligase catalytic subunit)
- CALR (calreticulin)
- DUSP1 (dual specificity phosphatase 1)
- ATP2A2 (ATPase sarcoplasmic/endoplasmic reticulum Ca2+ transporting 2)
- PLA2G4A (phospholipase A2 group IVA)
- HSD11B2 (hydroxysteroid 11-beta dehydrogenase 2)
- HSPA1A (heat shock protein family A (Hsp70) member 1A)
- IL2 (interleukin 2)
- CHUK (component of inhibitor of nuclear factor kappa B kinase complex)
- BID (BH3 interacting domain death agonist)
- CCL3 (C-C motif chemokine ligand 3)
- CCNB2 (cyclin B2)
- UGT1A9 (UDP glucuronosyltransferase family 1 member A9)
- LAMC2 (laminin subunit gamma 2)
- IL12B (interleukin 12B)
- ATF3 (activating transcription factor 3)
- NOS3 (nitric oxide synthase 3)
- UGT2B4 (UDP glucuronosyltransferase family 2 member B4)
- ZWINT (ZW10 interacting kinetochore protein)
- NFKBIZ (NFKB inhibitor zeta)
- F3 (coagulation factor III, tissue factor)
- UGT1A1 (UDP glucuronosyltransferase family 1 member A1)
- CCND2 (cyclin D2)
- CFD (complement factor D)
- ATF4 (activating transcription factor 4)
- GPX1 (glutathione peroxidase 1)
- MAPK3 (mitogen-activated protein kinase 3)
- CCND1 (cyclin D1)
- SOD2 (superoxide dismutase 2)
- HERPUD1 (homocysteine inducible ER protein with ubiquitin like domain 1)
- KLF5 (KLF transcription factor 5)
- GSK3B (glycogen synthase kinase 3 beta)
